alar columns
Mus musculus, Alliance of Genome Resources curated wild-type expression

Identifier: EMAPA:17581
Parent terms: part of spinal cord mantle layer
Child terms with annotated genes: dorsal grey horn (153)
Aspect: anatomical structure

Genes expressed here (48):
- Crabp1 (cellular retinoic acid binding protein I): (TS21, RNA in situ) PMID:1333403
- Dbx2 (developing brain homeobox 2): (TS20, RNA in situ) PMID:8798145
- Dbx1 (developing brain homeobox 1): (TS20, RNA in situ) PMID:8798145
- Celsr3 (cadherin, EGF LAG seven-pass G-type receptor 3): (TS21, RNA in situ) PMID:11677057
- Efna5 (ephrin A5): (TS21, RNA in situ) PMID:8903354
- Wnt3 (WNT family member 3): (TS20, RNA in situ) PMID:2001840
- Hrk (harakiri, BCL2 interacting protein (contains only BH3 domain)): (TS22, RNA in situ) PMID:17535852
- Gbx2 (gastrulation brain homeobox 2): (TS20, RNA in situ) PMID:7687285
- Atp1b1 (ATPase, Na+/K+ transporting, beta 1 polypeptide): (TS23, RNA in situ) PMID:21267068
- Prox1 (prospero homeobox 1): (TS20, RNA in situ) PMID:7908825
- Plxna4 (plexin A4): (TS20, RNA in situ) PMID:12591607
- Slc6a5 (solute carrier family 6 (neurotransmitter transporter, glycine), member 5): (TS20, RNA in situ) PMID:7891186
- Barhl2 (BarH like homeobox 2): (TS20, RNA in situ) PMID:12657654
- L1cam (L1 cell adhesion molecule): (TS23, RNA in situ) PMID:21267068
- Prkcq (protein kinase C, theta): (TS23, RNA in situ) PMID:21267068
- Ccm2 (cerebral cavernous malformation 2): (TS22, RNA in situ) PMID:16455310
- Cntn2 (contactin 2): (TS23, RNA in situ) PMID:21267068
- Pcp4 (Purkinje cell protein 4): (TS20, RNA in situ) PMID:12609609
- Hoxb9 (homeobox B9): (TS21, RNA in situ) PMID:2567250
- Hopx (HOP homeobox): (TS20, RNA in situ) PMID:15967424
- Sall3 (spalt like transcription factor 3): (TS20, RNA in situ) PMID:11231076
- Sall1 (spalt like transcription factor 1): (TS20, RNA in situ) PMID:11231076
- Celsr2 (cadherin, EGF LAG seven-pass G-type receptor 2): (TS20, RNA in situ) PMID:11677057
- Ndn (necdin, MAGE family member): (TS21, RNA in situ) PMID:14643685
- Crabp2 (cellular retinoic acid binding protein II): (TS21, RNA in situ) PMID:1333403
- Rbfox3 (RNA binding protein, fox-1 homolog (C. elegans) 3): (TS20, immunohistochemistry) PMID:8744440; (TS22, immunohistochemistry) PMID:8744440
- Pdcd10 (programmed cell death 10): (TS22, RNA in situ) PMID:16455310
- Reln (reelin): (TS20, RNA in situ) PMID:9337136
- Rapgef5 (Rap guanine nucleotide exchange factor (GEF) 5): (TS23, RNA in situ) PMID:31163262; (TS22, RNA in situ) PMID:31163262
- Pcdh1 (protocadherin 1): (TS23, RNA in situ) PMID:18729229
- Otp (orthopedia homeobox): (TS20, RNA in situ) PMID:7913821
- Fat4 (FAT atypical cadherin 4): (TS22, RNA in situ) PMID:16059920
- St18 (suppression of tumorigenicity 18): (TS21, RNA in situ) PMID:24214099
- P2rx3 (purinergic receptor P2X, ligand-gated ion channel, 3): (TS22, immunohistochemistry) PMID:12351197
- Rarb (retinoic acid receptor, beta): (TS21, RNA in situ) PMID:10842077
- Pdlim5 (PDZ and LIM domain 5): (TS23, RNA in situ) PMID:21267068
- Plp1 (proteolipid protein (myelin) 1): (TS20, immunohistochemistry) PMID:15139298
- Myt1 (myelin transcription factor 1): (TS21, RNA in situ) PMID:24214099
- Mtus2 (microtubule associated tumor suppressor candidate 2): (TS23, RNA in situ) PMID:21267068
- Ebf1 (early B cell factor 1): (TS20, immunohistochemistry) PMID:8756438
- Pax2 (paired box 2): (TS21, RNA in situ) PMID:1977575; (TS20, RNA in situ) PMID:1977575; 2 more
- Tsc22d1 (TSC22 domain family, member 1): (TS21, RNA in situ) PMID:10473130
- Lypd1 (Ly6/Plaur domain containing 1): (TS23, RNA in situ) PMID:21267068
- Kank1 (KN motif and ankyrin repeat domains 1): (TS23, RNA in situ) PMID:21267068
- Zbtb16 (zinc finger and BTB domain containing 16): (TS20, RNA in situ) PMID:7623123; (TS24, RNA in situ) PMID:7623123
- Nav1 (neuron navigator 1): (TS20, RNA in situ) PMID:15797708
- Esrra (estrogen related receptor, alpha): (TS21, RNA in situ) PMID:9256346; (TS23, RNA in situ) PMID:9256346; 1 more
- Lrp4 (low density lipoprotein receptor-related protein 4): (TS23, RNA in situ) PMID:21267068

Further genes annotated to more specific terms (146):
2510009E07Rik, 9530091C08Rik, A130014H13Rik, Adamts16, Adcyap1, Alx3, Amer1, Amer2, Amer3, Arpp21, Atp10a, Bcl11a, Brinp1, C130021I20Rik, C230057M02Rik, Cacna2d1, Cacna2d2, Chmp2b, Cntn6, Coil, Csrp2, Cttnbp2, Dmp1, Dram2, Drgx,
Dscaml1, Ebf2, Efnb3, Emp1, Fgf15, Fign, Frzb, Gad2, Galnt17, Galr1, Gdf10, Gem, Gipc1, Gm26553, Gpc4, Gpr26, Grin3a, Grp, Gucy1b1, Hoxa6, Hoxb5, Hoxc8, Hsd11b2, Itsn1, Kirrel1,
Klhl14, Lix1, Lmnb1, Lrrk2, Lrrtm1, Maf, Man1a, Map3k13, Mef2c, Mgll, Mir145a, Mir291a, Mir297-1, Mir297a-2, Mir297a-3, Mir297a-4, Mir574, Mir669a-1, Mir669a-10, Mir669a-11, Mir669a-12, Mir669a-2, Mir669a-3, Mir669a-4, Mir669a-5,
Mir669a-6, Mir669a-7, Mir669a-8, Mir669a-9, Mir672, Mir674, Mir678, Mmp9, Nav2, Ncoa1, Neurod1, Nhlh1, Nid1, Npy, Npy1r, Nr2f2, Nrp1, Ntn1, Nxph1, Pam, Paral1, Pax8, Pde8b, Pex10, Pknox2,
Plch2, Pou4f1, Pou6f2, Prr9, Ptchd1, Ptprk, Qki, Racgap1, Ramp3, Rftn1, Rgma, Rgs16, Rnf150, Rora, Rorb, Runx1t1, Scg2, Sema3f, Sema6a, Serpinb1b, Slc1a3, Slc35g2, Slc38a7, Smad3, Smc2,
Smoc1, Snx11, Sox4, Spock1, Srgap2, Srgn, Stat3, Stc1, Stra6, Supt16, Synpr, Thsd7a, Tnc, Tnks, Trps1, Ube2e1, Unc5b, Uncx, Zeb2, Zfp777, Zic1
